# neuronal dense core vesicle exocytosis (GO:0099011)

Organism: Homo sapiens
Source: miEAA, GO Annotations indirect mature

microRNAs (62):
hsa-let-7b-5p, hsa-miR-122-5p, hsa-miR-1224-3p, hsa-miR-1225-3p, hsa-miR-1260a, hsa-miR-1260b, hsa-miR-1267, hsa-miR-1343-5p, hsa-miR-136-5p, hsa-miR-143-5p, hsa-miR-147a, hsa-miR-1908-5p, hsa-miR-212-5p, hsa-miR-221-3p, hsa-miR-26b-5p, hsa-miR-3135b, hsa-miR-3141, hsa-miR-3150a-3p, hsa-miR-3175, hsa-miR-331-3p, hsa-miR-3652, hsa-miR-367-5p, hsa-miR-3679-3p, hsa-miR-375-3p, hsa-miR-3943,
hsa-miR-3974, hsa-miR-409-3p, hsa-miR-4292, hsa-miR-432-5p, hsa-miR-4423-5p, hsa-miR-4430, hsa-miR-4433a-5p, hsa-miR-4539, hsa-miR-4652-3p, hsa-miR-4667-5p, hsa-miR-4691-5p, hsa-miR-4700-5p, hsa-miR-504-3p, hsa-miR-505-5p, hsa-miR-5090, hsa-miR-5196-3p, hsa-miR-524-3p, hsa-miR-525-3p, hsa-miR-541-5p, hsa-miR-615-3p, hsa-miR-6501-5p, hsa-miR-663a, hsa-miR-6763-5p, hsa-miR-6775-5p, hsa-miR-6787-5p,
hsa-miR-6791-5p, hsa-miR-6792-3p, hsa-miR-6799-5p, hsa-miR-6818-5p, hsa-miR-6825-5p, hsa-miR-6826-3p, hsa-miR-6852-5p, hsa-miR-744-3p, hsa-miR-744-5p, hsa-miR-8089, hsa-miR-92a-3p, hsa-miR-939-5p
